hereditary sensory and autonomic neuropathy type 7
Mus musculus, Alliance of Genome Resources disease annotations

A hereditary sensory and autonomic neuropathy characterized by insensitivity to pain, mild muscle weakness, delayed motor development, hyperhidrosis and gastrointestinal dysfunction that has material basis in heterozygous mutation in the SCN11A gene on chromosome 3p22.

Identifier: DOID:0070149
Synonyms: congenital insensitivity to pain with gastrointestinal dysfunction and hyperhidrosis; hereditary sensory and autonomic neuropathy, type VII; HSAN7; HSAN VII
Parent terms: is a hereditary sensory and autonomic neuropathy; is a autosomal dominant disease; is a Congenital Pain Insensitivity
Evidence codes: IEA electronic annotation; TAS traceable author statement

Associated genes (1):
- Scn11a (sodium channel, voltage-gated, type XI, alpha): implicated, TAS (Scn11a<tm1.1Ikth>) PMID:24036948 | implicated via orthology, IEA based on SCN11A (Hsa)
